Organism: Mus musculus
Source: miEAA, miRWalk GO mature

microRNAs (6):
mmu-miR-30e-5p, mmu-miR-149-5p, mmu-miR-223-3p, mmu-miR-7b-5p, mmu-miR-425-5p, mmu-miR-17-5p

microRNA set: GO2000780 negative regulation of double strand break repair
